Organism: Gallus gallus
Source: Gene Ontology annotations
Aspect: biological process
Evidence codes: IEA electronic annotation

Genes annotated directly (3):
- FGF22 (fibroblast growth factor 22): involved in, IEA
- IGSF11 (immunoglobulin superfamily member 11): involved in, IEA
- PTPRS (protein tyrosine phosphatase, receptor type S): involved in, IEA

Further genes annotated to more specific terms (191):
PLAT, OPRL1, GABRA3, HTR1D, RIC3, GUCY1A3, SPG11, CPLX3, CNR2, DOC2B, P2RX4, C1QL3, CHRM4, GRIA4, CHRNA8, LOC427545, GABRA5, CHRM2, EEA1, CHRNA7, GABRB3, P2RX6, CACNA1E, A0A8V1AB59, A0A8V0X654,
GRIN2C, SLC6A2, ELFN1, SV2B, NPR2, RAPSN, SYT7, A0A8V0ZX27, FCHSD2, HTR1F, CHRNA6, CADPS, GRIA1, DAGLA, PTPRD, GABRD, GRIN2A, GABRR3, SYT13, SV2C, P2RX2, LIN7C, NAPB, DRD1, CHRNA3,
FCHSD1, CHAT, SYT11, VPS54, LRRK2, DLG1, CHRM5, SNAP25, SLC5A7, CADM1, CBLN1, HTR6, HRH4, GRIK3, HRH1, C1QL1, CEP89, RIMS3, GRID2, SNCG, NR3C1, P2RX7, SNAP29, GRIN3B, SYT4,
CHRNA5, CACNB2, GABRE, PDLIM4, DRD3, APBA2, BEGAIN, IL1RAP, CPLX4, BEST1, SV2A, CHRNA2, ADORA2A, HRH3, CPLX1, GABRB2, OTOF, HTR5A, GLRA2, LOC422929, CNIH2, NTRK2, HTR1B, GABRA6, APBA1,
TH, NOTCH1, SLC18A3, GRIK1, GLRA3, GLRB, GABRP, DLG3, INSYN1, INSYN2A, HTR7L, KBP, APBA3, LOC415414, PNOC, RIMS2, SYT10, CADPS2, CHRNG, SLC17A8, GABRR1, CHRND, RPH3A, CHRNB3, HTR4,
CRHBP, C1QL2, STX11, GRIA2, ELFN2, GRIK4, CBLN3, RPH3AL, P2RX5, CPLX2, C1QTNF3, GRIN1, EXOC4, UNC13A, SYN3, PMCH, HAPLN4, LOC428525, SYT8, SYT1, RIMS1, PVALB, CHRNA9, GABRQ, RAB3A,
HTR1E, LOC428967, CHRNA4, P2RX1, STX19, STXBP1, A0A8V0Y409, P2RX3, AGRN, GRIN3A, SNCB, LOC769223, CACNB4, RIMS4, CHRNB2, GRIN2B, GABRA4, CHRNB4, THL, SYT9, CHRNB1, SYN2, SYT6, A0A8V0Y343, DRD2,
DRD4, CBLN2, CHRNA10, STX1A, CHRNA1, GABRG1, GLRA1, GABRA1, GABRR2, PARK7, PDZD11, GRM7, A0A8V0YJG8, LOC107050760, DLG2, GABRG2

GO term: trans-synaptic signaling
Cell-cell signaling in either direction across the synaptic cleft.
Identifier: GO:0099537
Parent terms: is a synaptic signaling
Child terms with annotated genes: anterograde trans-synaptic signaling (176); retrograde trans-synaptic signaling (3); trans-synaptic signaling by BDNF (2); trans-synaptic signaling by lipid (2); trans-synaptic signaling by soluble gas (1); trans-synaptic signaling by trans-synaptic complex (5); trans-synaptic signaling, modulating synaptic transmission (12)
